Organism: Homo sapiens
Source: miEAA, GO Annotations indirect mature

microRNAs (214):
hsa-miR-21-5p, hsa-miR-4798-5p, hsa-miR-4324, hsa-miR-8067, hsa-miR-6743-3p, hsa-miR-7159-3p, hsa-miR-3152-5p, hsa-miR-7-1-3p, hsa-miR-6507-3p, hsa-miR-362-3p, hsa-miR-466, hsa-miR-8082, hsa-miR-4515, hsa-miR-6772-3p, hsa-miR-4516, hsa-miR-192-3p, hsa-miR-34c-5p, hsa-miR-375-3p, hsa-miR-4747-5p, hsa-miR-603, hsa-miR-125b-5p, hsa-miR-548c-3p, hsa-miR-4534, hsa-miR-300, hsa-miR-4777-5p,
hsa-miR-3190-3p, hsa-miR-92a-3p, hsa-miR-1200, hsa-miR-8071, hsa-miR-615-3p, hsa-miR-4328, hsa-miR-1185-1-3p, hsa-miR-153-3p, hsa-miR-4694-3p, hsa-miR-4774-3p, hsa-miR-4251, hsa-miR-26b-5p, hsa-miR-3166, hsa-miR-4257, hsa-miR-122-5p, hsa-miR-181a-5p, hsa-miR-6845-5p, hsa-miR-4772-3p, hsa-miR-1208, hsa-miR-32-5p, hsa-miR-7-2-3p, hsa-miR-3605-5p, hsa-miR-6735-5p, hsa-miR-3646, hsa-miR-129-5p,
hsa-miR-18a-3p, hsa-miR-34a-5p, hsa-miR-210-3p, hsa-miR-541-5p, hsa-miR-24-3p, hsa-miR-33b-5p, hsa-let-7f-2-3p, hsa-miR-1294, hsa-miR-483-3p, hsa-miR-17-5p, hsa-miR-1185-2-3p, hsa-miR-518e-5p, hsa-miR-214-3p, hsa-miR-3616-3p, hsa-miR-361-5p, hsa-miR-5681a, hsa-miR-6508-5p, hsa-miR-4527, hsa-miR-4668-5p, hsa-miR-6880-5p, hsa-miR-877-3p, hsa-miR-26a-5p, hsa-miR-3941, hsa-miR-2392, hsa-miR-4771,
hsa-miR-3678-3p, hsa-miR-5189-3p, hsa-miR-6503-5p, hsa-miR-15a-5p, hsa-miR-1185-5p, hsa-miR-8052, hsa-miR-193b-3p, hsa-miR-502-3p, hsa-miR-520c-5p, hsa-miR-940, hsa-miR-548u, hsa-miR-4672, hsa-miR-4436b-3p, hsa-miR-1260b, hsa-miR-4434, hsa-miR-545-5p, hsa-miR-582-5p, hsa-miR-378a-5p, hsa-miR-2115-3p, hsa-miR-4699-3p, hsa-miR-1273h-3p, hsa-miR-484, hsa-miR-4316, hsa-miR-15a-3p, hsa-miR-526a-5p,
hsa-miR-192-5p, hsa-miR-211-3p, hsa-miR-497-5p, hsa-miR-4726-3p, hsa-miR-3662, hsa-miR-580-3p, hsa-miR-33b-3p, hsa-miR-20b-5p, hsa-miR-1193, hsa-miR-16-1-3p, hsa-miR-329-3p, hsa-miR-6832-5p, hsa-miR-1324, hsa-miR-6770-5p, hsa-miR-145-5p, hsa-miR-34b-3p, hsa-miR-4476, hsa-miR-5008-3p, hsa-miR-6793-3p, hsa-miR-3202, hsa-miR-125a-3p, hsa-miR-4533, hsa-miR-186-5p, hsa-miR-98-3p, hsa-miR-137-3p,
hsa-miR-151a-3p, hsa-miR-1297, hsa-miR-664a-3p, hsa-miR-519c-5p, hsa-miR-6758-3p, hsa-miR-206, hsa-miR-4681, hsa-miR-5196-5p, hsa-miR-3171, hsa-miR-2467-3p, hsa-miR-522-5p, hsa-miR-6891-5p, hsa-miR-4729, hsa-miR-519a-5p, hsa-miR-4726-5p, hsa-miR-296-3p, hsa-miR-1-3p, hsa-miR-10b-5p, hsa-miR-6879-5p, hsa-miR-374a-3p, hsa-miR-5703, hsa-miR-6876-5p, hsa-miR-100-5p, hsa-miR-6838-3p, hsa-miR-93-5p,
hsa-miR-215-5p, hsa-miR-17-3p, hsa-miR-3179, hsa-miR-1184, hsa-miR-3148, hsa-miR-3936, hsa-miR-676-3p, hsa-miR-3919, hsa-miR-149-5p, hsa-miR-374b-5p, hsa-miR-106b-5p, hsa-miR-6739-3p, hsa-miR-335-5p, hsa-miR-4282, hsa-miR-4289, hsa-miR-6762-5p, hsa-miR-423-3p, hsa-miR-518f-5p, hsa-miR-197-5p, hsa-miR-4640-5p, hsa-miR-33a-5p, hsa-miR-523-5p, hsa-miR-539-5p, hsa-miR-3065-5p, hsa-miR-766-5p,
hsa-miR-4531, hsa-miR-3158-5p, hsa-miR-4797-5p, hsa-miR-4632-5p, hsa-miR-7843-5p, hsa-miR-2355-3p, hsa-miR-4465, hsa-miR-3173-3p, hsa-miR-212-3p, hsa-miR-519b-5p, hsa-miR-99b-3p, hsa-miR-8485, hsa-miR-518d-5p, hsa-miR-6872-3p, hsa-miR-5003-5p, hsa-miR-146a-5p, hsa-miR-6134, hsa-miR-1253, hsa-miR-1205, hsa-miR-3199, hsa-miR-16-5p, hsa-miR-185-5p, hsa-miR-6505-5p, hsa-miR-4776-3p, hsa-miR-644a,
hsa-miR-544b, hsa-miR-7515, hsa-miR-505-5p, hsa-miR-3132, hsa-miR-199b-5p, hsa-miR-3134, hsa-miR-381-3p, hsa-miR-7161-5p, hsa-miR-3679-5p, hsa-miR-4451, hsa-miR-543, hsa-miR-3165, hsa-miR-7-5p, hsa-miR-498-5p

microRNA set: negative regulation of histone acetylation (GO:0035067)
